Spinocerebellar ataxia type 26 ORPHA:101112
Homo sapiens, Enrichr library Orphanet Augmented 2021

Set type: genes associated with a disease
Resource: http://www.orphadata.org/

Genes (101):
GANAB, LONP1, RACK1, ZC3H7B, MLLT1, RAVER1, AP3D1, TTLL12, MAZ, EIF4B, ZNF768, RBM15B, ZNF282, PRKCSH, SENP3, TAB1, GCN1, HNRNPL, RPL3, CPSF1, CENPB, PTBP1, CHD4, ZNF598, USP22,
NACC1, DDX54, U2AF2, MTA2, RPS2, KHSRP, MYBBP1A, SNRNP200, FASN, GTF2F1, RPL7A, PRRC2B, BAG6, RPL13A, ABL1, GTF3C1, EEF1G, IRF2BP1, NOC2L, SCAF1, SND1, ATAD3A, TRAF7, NONO, TNPO2,
LLGL1, SMARCD1, CCAR2, RPL10A, TRIM28, UBA1, CLUH, SCRIB, RPL4, EIF3B, USP5, FBXL19, PSMD3, RPL8, NELFB, SPINDOC, RPS8, CEP131, WDR5, BTBD2, HNRNPUL1, RNF40, SSRP1, UBTF, INCENP,
VARS1, PRPF19, UPF1, ZBTB12, MTA1, SBF1, RABL6, FOXK2, PES1, EDC4, DAZAP1, RPLP0, BLTP2, EIF4H, DHX37, INTS1, IMPDH2, BOP1, PRRC2A, PRPF8, TCF3, HCFC1, ILF3, EEF2, POLRMT,
LMNB2
